# RNA polymerase I assembly

Organism: Arabidopsis thaliana
Source: Gene Ontology annotations
Aspect: biological process
Evidence codes: IBA biological aspect of ancestor

The aggregation, arrangement and bonding together of a set of components to form the eukaryotic RNA polymerase I complex.

Genes annotated directly (1):
- PFD5 (prefoldin 5): involved in, IBA

Identifier: GO:1990113
Synonyms: DNA-directed RNA polymerase I complex assembly; RNA Polymerase I complex assembly
Parent terms: is a protein-containing complex assembly
